# positive regulation of protein phosphorylation (GO:0001934)

Organism: Rattus norvegicus
Source: miEAA, GO Annotations mature

microRNAs (1):
- rno-miR-128-3p
